Organism: Drosophila melanogaster
Source: FlyEnrichr library KEGG 2019
Set type: genes taking part in a curated pathway

Genes (65):
- CkIalpha (Casein kinase Ialpha)
- dnt (doughnut on 2)
- DAAM (Dishevelled Associated Activator of Morphogenesis)
- SkpA (SKP1-related A)
- Apc (APC-like)
- Roc1b (Regulator of cullins 1b)
- CtBP (C-terminal Binding Protein)
- arr (arrow)
- Apc2 (Adenomatous polyposis coli 2)
- Takl1 (Tak1-like 1)
- SkpF (SKP1-related F)
- Myc (Myc)
- dlp (dally-like)
- pan (pangolin)
- SkpC (SKP1-related C)
- sinah (sina homologue)
- CG3226 (uncharacterized protein)
- norpA (no receptor potential A)
- sgg (shaggy)
- drl (derailed)
- SkpE (SKP1-related E)
- ebi (ebi)
- nej (nejire)
- Pkc53E (Protein C kinase 53E)
- CaMKII (Calcium/calmodulin-dependent protein kinase II)
- pont (pontin)
- wntD (wnt inhibitor of Dorsal)
- Vang (Van Gogh)
- Rho1 (Rho1)
- Mtl (Mig-2-like)
- RhoL (Rho-like)
- CycD (Cyclin D)
- Cul1 (Cullin 1)
- Notum (notum)
- CG2577 (uncharacterized protein)
- SkpB (SKP1-related B)
- CkIIalpha (casein kinase IIalpha)
- CanA1 (Calcineurin A1)
- esn (espinas)
- Ssl (Suppressor of Stellate-like)
- Tak1 (TGF-beta activated kinase 1)
- Ror (Ror)
- Wnt10 (Wnt oncogene analog 10)
- SkpD (SKP1-related D)
- Med (Medea)
- gskt (gasket)
- pk (prickle)
- CG43089 (uncharacterized protein)
- CanB (Calcineurin B)
- Roc1a (Regulator of cullins 1a)
- nmo (nemo)
- Cul6 (Cullin 6)
- CanB2 (Calcineurin B2)
- shf (shifted)
- Axn (Axin)
- Psn (Presenilin)
- dally (division abnormally delayed)
- sina (seven in absentia)
- Jra (Jun-related antigen)
- inaC (inactivation no afterpotential C)
- Takl2 (Tak1-like 2)
- CG40635 (uncharacterized protein)
- Wnt5 (Wnt oncogene analog 5)
- gro (groucho)
- Wnt6 (Wnt oncogene analog 6)

Gene list: Wnt signaling pathway
